MPO Gene-Phenotype Associations
Organism: Mus musculus (genes given as human orthologs)
Source: Harmonizome
observed phenotypes of transgenic mice collected from mouse phenotyping studies

abnormal vitamin b12 level: CD320
  any anomaly in the concentration of cobalamin (vitamin B12), a water-soluble vitamin characterized by possession of a corrin nucleus containing a cobalt atom (Mammalian Phenotype Ontology, MP_0011227)
arrest of tooth development: BARX1, FGFR2, LEF1, PAX9, PITX2, RUNX2
  failure of differentiation of the teeth (Mammalian Phenotype Ontology, MP_0000118)
absent podocyte foot process: CD151, FOXC2, ITGA3, LMX1B, PODXL, WT1
  absence of the footlike extension of podocytes that interdigitate with one another to form the walls of the glomerular capillaries (Mammalian Phenotype Ontology, MP_0008138)
choanal atresia: ALDH1A3, TBX22
  OMIM mapping confirmed by DO. [SN]. (Human Disease Ontology, DOID_9574)
abnormal blinking: HDAC4, KCNA1, KCNMA1, NRTN
  anomaly in the normal reflex of closing the eyes frequently and rapidly (Mammalian Phenotype Ontology, MP_0001993)
mosaic coat color: ATP7A
  a random coat color pattern due to genetically different populations of cells in the skin e.g. as the result of X-inactivation (Mammalian Phenotype Ontology, MP_0010389)
dilated seminiferous tubules: ADGRG2, ESR1, LRAT, NR0B1, VDR
  the luminal space of the seminiferous tubules is increased in volume or area, usually with an increase in contained fluid (Mammalian Phenotype Ontology, MP_0009257)
abnormal tail hair pigmentation: ASIP, KITLG, PMEL
  an anomaly in the expected coloration of hair on the dorsal and/or ventral surface of the tail (Mammalian Phenotype Ontology, MP_0009933)
enlarged superior cervical ganglion: EGLN3
  increased size of the group of neurons that is the largest of the ganglia of the sympathetic trunk; normally lies at the base of the skull and innervates the head and neck (Mammalian Phenotype Ontology, MP_0001013)
nail dystrophy: FOXN1, TP53
  Onychodystrophy (nail dystrophy) refers to nail changes apart from changes of the color (nail dyschromia) and involves partial or complete disruption of the various keratinous layers of the nail plate. (Human Phenotype Ontology, HP_0008404)
nuchal edema: NPRL3
  abnormal accumulation of subcutaneous fluid in the nuchal region i.e. at the back of the neck (Mammalian Phenotype Ontology, MP_0012269)
absent dentate gyrus: EMX2, LEF1, LHX5, NFIB
  lack of the section of the hippocampus normally situated above the gyrus hippocampi and composed of three layers, the molecular, granular, and polymorphic layers (Mammalian Phenotype Ontology, MP_0000814)
increased midbrain apoptosis: CDKN1C, NR4A2, VAC14
  increase in the number of cells of the midbrain undergoing programmed cell death (Mammalian Phenotype Ontology, MP_0012503)
absent sclera: RXRA
  absence of the fibrous, outer envelope of the eyeball, covering it entirely excepting the segment covered anteriorly by the cornea (Mammalian Phenotype Ontology, MP_0010710)
posterior subcapsular cataracts: SPARC
  a lens opacity localized beneath the posterior lens capsule (Mammalian Phenotype Ontology, MP_0010253)
absent tongue squamous epithelium: TP63
  missing the scaly epithelial layer of the tongue (Mammalian Phenotype Ontology, MP_0000766)
absent wolffian ducts: ALDH1A2, AR, GATA3, WNT9B
  absence of the transient embryonic drainage tubes of the embryonic kidney (mesonephric tubules) that empty into the cloaca and later develop into the ductus deferens in the male (Mammalian Phenotype Ontology, MP_0009073)
absent zona pellucida: AMBP, FADS2, TBPL2, ZP3
  missing the thick solid transparent outer membrane that surrounds the developing ovum and embryo prior to implantation (Mammalian Phenotype Ontology, MP_0003697)
absent reichert cartilage: PAX9
  absence of the cartilage normally found in the mesenchyme of the second branchial arch in the embryo, from which develop the stapes, the styloid processes, the stylohyoid ligaments, and the lesser cornua of the hyoid bone (Mammalian Phenotype Ontology, MP_0004916)
absent cornea: HHAT
  absence of the transparent anterior portion of the fibrous coat of the eye that serves as the chief refractory structure (Mammalian Phenotype Ontology, MP_0012247)
absent first pharyngeal arch: FOLR1, STK11, ZEB2
  absence of the structure of the first arch which contributes to development of mastication muscles, maxilla, mandible, incus, malleus, Meckel's cartilage, trigeminal nerve, and maxillary artery (Mammalian Phenotype Ontology, MP_0006342)
absent urinary bladder urothelium: TP63
  missing the transitional epithelial layer of the urinary bladder (Mammalian Phenotype Ontology, MP_0000543)
abnormal cerebellum fissure morphology: CADPS2, EDARADD, KCNJ6, LRP2, MID1, PDS5A
  any structural anomaly of the deep furrows which divide the lobules of the cerebellum, including the postcentral, primary and secondary furrows (Mammalian Phenotype Ontology, MP_0009267)
absent incus: ECE1, EDNRA, EMX2, FOXC2, FOXI3, SIX1
  absence of the middle of the three auditory ossicles (Mammalian Phenotype Ontology, MP_0004318)
increased kidney copper level: ATP7A, ATP7B
  a greater accumulation of copper in the kidney tissue compared to controls (Mammalian Phenotype Ontology, MP_0010243)
absent primitive endoderm: CXXC1, FGFR2, NANOG
  absence of the transient thin monolayer of cuboidal cells that comprise the lower layer of the bilaminar embryonic disk; the hypoblast cells contribute to several extraembryonic structures, but do not contribute to the embryo (Mammalian Phenotype Ontology, MP_0011185)
abnormal lymphatic vessel endothelium morphology: CLEC1B, CYP26B1, HEG1, PROX1, SYK
  any structural anomaly of the thin layer of flat cells that line the lymphatic vessels and form a barrier between circulating lymph in the lumen and the rest of the vessel wall (Mammalian Phenotype Ontology, MP_0010195)
abnormal renal glucose reabsorption: HNF1A, PHEX, SLC5A1, SLC5A2
  any anomaly in the process in which glucose is taken up from the collecting ducts and proximal and distal loops of the nephron (Mammalian Phenotype Ontology, MP_0011447)
thin epidermis stratum granulosum: DSG3, FLG, PPARA
  decreased thickness of the layer of flattened cells containing basophilic granules of keratohyalin and lying just above the stratum spinosum (spiny layer) of the epidermis (Mammalian Phenotype Ontology, MP_0009598)
abnormal cerebellar plate morphology: ERBB3, FRS2, ZNF423
  any structural anomaly of the embryonic pseudostratified epithelium of the fourth cerebellar ventricle that eventually forms the vermis and ventral neuroepithelium (Mammalian Phenotype Ontology, MP_0000856)
